# rad50

Organism: Homo sapiens
Source: Harmonizome dataset GeneRIF Biological Term Annotations
Set type: biological term
Association: gene-biological term associations from literature-supported statements describing functions of genes
Measurement: association by literature curation

RAD50 homolog (S. cerevisiae). The protein encoded by this gene is highly similar to Saccharomyces cerevisiae Rad50, a protein involved in DNA double-strand break repair. This protein forms a complex with MRE11 and NBS1. The protein complex binds to DNA and displays numerous enzymatic activities that are required for nonhomologous joining of DNA ends. This protein, cooperating with its partners, is important for DNA double-strand break repair, cell cycle checkpoint activation, telomere maintenance, and meiotic recombination. Knockout studies of the mouse homolog suggest this gene is essential for cell growth and viability. Mutations in this gene are the cause of Nijmegen breakage syndrome-like disorder.[provided by RefSeq, Apr 2010] (NCBI Entrez Gene Database, 10111)

Genes (21):
- MRE11 (MRE11 double strand break repair nuclease)
- RAD17 (RAD17 checkpoint clamp loader component)
- H2AX (H2A.X variant histone)
- RPA1 (replication protein A1)
- ATM (ATM serine/threonine kinase)
- BRCA1 (BRCA1 DNA repair associated)
- RAD50 (RAD50 double strand break repair protein)
- PRKDC (protein kinase, DNA-activated, catalytic subunit)
- RBBP8 (RB binding protein 8, endonuclease)
- ING1 (inhibitor of growth family member 1)
- IL4R (interleukin 4 receptor)
- NBN (nibrin)
- FANCD2 (FA complementation group D2)
- SMC1A (structural maintenance of chromosomes 1A)
- BTF3 (basic transcription factor 3)
- TBXA2R (thromboxane A2 receptor)
- CARD9 (caspase recruitment domain family member 9)
- CHEK2 (checkpoint kinase 2)
- CCL5 (C-C motif chemokine ligand 5)
- TP53 (tumor protein p53)
- PTPRE (protein tyrosine phosphatase receptor type E)
